athetosis
Homo sapiens, Harmonizome dataset HPO Gene-Disease Associations

Athetosis (from the Greek word for 'changeable' or 'unfixed') refers to an inability to sustain the muscles of the fingers, toes, tongue, or any other group of muscles in a fixed position. Instead, posture is interrupted by slow, purposeless involuntary movements. (Human Phenotype Ontology, HP_0002305)

Link: http://compbio.charite.de/hpoweb/showterm?id=HP:0002305
Set type: phenotype
Association: gene-phenotype associations by mapping disease genes to disease phenotypes
Measurement: association by data aggregation

Genes (17):
ACO2, ALDH18A1, AUH, FOXG1, GNAO1, HCFC1, NDE1, PDGFB, RNASET2, SLC17A5, SLC20A2, SLC46A1, SMPD1, SUCLA2, TRAPPC11, TWNK, UQCRQ
